Relations of Homo sapiens CUEDC2 in curated interaction databases, through Pathway Commons

CUEDC2 interacts with AGTR1 (IntAct/BioGRID) [PMID 28298427]; CAV1 (BioGRID) [PMID 33961781]; CDC20 (BioGRID) [PMID 21743465]; CDC27 (BioGRID) [PMID 21743465, 23776205]; CHUK (BioGRID) [PMID 18362886]; CREB1 (BioGRID) [PMID 33125618]; CTLA4 (BioGRID) [PMID 33961781]; ESR1 (IntAct/BioGRID/HPRD) [PMID 17347654, 21572428]; EWSR1 (IntAct/BioGRID/HPRD) [PMID 16189514, 24999758]; FAS (BioGRID) [PMID 34917906]; FGFR4 (IntAct/BioGRID) [PMID 35384245]; FZR1 (IntAct/BioGRID) [PMID 23776205, 26186194, 28514442, 33306668, 33961781]; GTF2A1 (BioGRID) [PMID 26186194]; GTF2A2 (BioGRID) [PMID 33961781]; HSPA1A (BioGRID) [PMID 33961781]; HSPA1B (BioGRID) [PMID 33961781]; HSPA4 (BioGRID) [PMID 24685480]; HSPA7 (BioGRID) [PMID 33961781]; IKBKB (BioGRID) [PMID 18362886]; KHK (IntAct/BioGRID) [PMID 28514442, 33961781]; MAD2L1 (BioGRID) [PMID 21743465]; MAPK1 (BioGRID) [PMID 23776205]; MAPK3 (BioGRID) [PMID 23776205]; MAPT (IntAct/BioGRID) [PMID 26269332]; MYCBP2 (IntAct/BioGRID) [PMID 21653829].
CUEDC2 interacts with NAB2 (IntAct/BioGRID) [PMID 28514442]; PGR (IntAct/BioGRID/HPRD) [PMID 17347654]; PPP1CA (BioGRID) [PMID 18362886]; PPP1R15A (BioGRID) [PMID 18362886]; RNF26 (IntAct/BioGRID) [PMID 26186194, 28514442, 33961781]; RPL29 (BioGRID) [PMID 33961781]; RPS20 (BioGRID) [PMID 34079125]; SOCS1 (BioGRID) [PMID 29991678]; SOCS3 (BioGRID) [PMID 22084247]; SUGP1 (BioGRID) [PMID 35831314]; TBP (IntAct/BioGRID) [PMID 26186194, 28514442, 32296183, 33961781]; TJP2 (BioGRID) [PMID 34079125]; UBC (BioGRID) [PMID 19285159]; UBQLN2 (BioGRID) [PMID 33277362]; VPS33A (BioGRID) [PMID 29778605]; VPS33B (BioGRID) [PMID 29778605].